microRNA set: regulation of mitochondrial membrane permeability involved in apoptotic process (GO:1902108)
Species: Rattus norvegicus
Database: miEAA, GO Annotations indirect mature

microRNAs (5):
- rno-miR-30b-5p
- rno-miR-34a-5p
- rno-miR-30c-5p
- rno-miR-181a-5p
- rno-miR-30a-5p
